# negative regulation of neuron apoptotic process

Organism: Homo sapiens
Source: Gene Ontology annotations
Aspect: biological process
Evidence codes: IBA biological aspect of ancestor; IDA direct assay; IEA electronic annotation; IGI genetic interaction; IMP mutant phenotype; ISS sequence or structural similarity; TAS traceable author statement

Any process that stops, prevents, or reduces the frequency, rate or extent of cell death by apoptotic process in neurons.

Genes annotated directly (44):
- MIR132 (microRNA 132): acts upstream of, IDA (occurs in neuron; has input GAPDH; occurs in neuron; has input CDK5; occurs in neuron) PMID:28089352
- FGF20 (fibroblast growth factor 20): involved in, IDA (occurs in midbrain dopaminergic neuron) PMID:16988046
- IL27RA (interleukin 27 receptor subunit alpha): involved in, IMP PMID:19386761
- NDNF (neuron derived neurotrophic factor): involved in, IDA PMID:20969804
- FZD9 (frizzled class receptor 9): involved in, IMP PMID:27509850; ISS
- NAIP (NLR family apoptosis inhibitory protein): involved in, TAS PMID:18414036
- HSPG2 (heparan sulfate proteoglycan 2): involved in, IGI with APP (occurs in cerebral cortex neuron) PMID:21126803
- BCL2 (BCL2 apoptosis regulator): acts upstream of or within, IDA PMID:7546744
- SNX6 (sorting nexin 6): involved in, IGI with RNAcentral:URS00004E0808_9606 (part of cellular response to amyloid-beta) PMID:27541017
- PRKN (parkin RBR E3 ubiquitin protein ligase): involved in, IDA (part of cellular response to toxic substance) PMID:12628165; IDA PMID:22511790; IDA PMID:23985028; IEA
- GRN (granulin precursor): involved in, IDA PMID:18378771
- LGMN (legumain): acts upstream of or within, IGI with SET PMID:18374643; IGI with AGAP2 PMID:18374643
- AGAP2 (ArfGAP with GTPase domain, ankyrin repeat and PH domain 2): acts upstream of or within, IGI with SET PMID:18374643; IGI with LGMN PMID:18374643 | involved in, IBA
- SEMA3E (semaphorin 3E): involved in, IDA (occurs in hypothalamic gonadotropin-releasing hormone neuron; part of gonadotrophin-releasing hormone neuronal migration to the hypothalamus; occurs in brain) PMID:25985275
- PINK1 (PTEN induced kinase 1): involved in, IMP (part of cellular response to stress) PMID:18560593; IEA
- UNC5B (unc-5 netrin receptor B): involved in, IMP PMID:18469807
- MIR181C (microRNA 181c): involved in, ISS (part of microglial cell activation)
- WFS1 (wolframin ER transmembrane glycoprotein): involved in, IMP PMID:9771706; IMP PMID:9817917
- GDNF (glial cell derived neurotrophic factor): involved in, IDA PMID:8493557; IEA
- CNTF (ciliary neurotrophic factor): involved in, IDA PMID:10966616; IDA PMID:1861138; IDA PMID:1883844; IEA; 1 more
- CITED1 (Cbp/p300 interacting transactivator with ED-rich tail 1): involved in, IDA PMID:21172805
- VSTM2L (V-set and transmembrane domain containing 2 like): involved in, IDA PMID:21393573; IEA
- SET (SET nuclear proto-oncogene): acts upstream of or within, IGI with AGAP2 PMID:18374643; IGI with LGMN PMID:18374643
- MT-RNR2 (mitochondrially encoded 16S RNA): involved in, IDA PMID:12787071; IDA PMID:16005025; IDA PMID:19386761
- RETREG1 (reticulophagy regulator 1): involved in, IMP PMID:26040720; IBA; IEA
- MIR15B (microRNA 15b): involved in, IGI with APP (occurs in neuroblast (sensu Vertebrata)) PMID:29207665
- PPT1 (palmitoyl-protein thioesterase 1): involved in, IMP PMID:10737604; IMP PMID:11020216
- CLU (clusterin): involved in, ISS (occurs in cerebral cortex)
- MDK (midkine): involved in, IDA PMID:12573468; IEA
- IL6ST (interleukin 6 cytokine family signal transducer): involved in, IMP PMID:19386761
- PARK7 (Parkinsonism associated deglycase): involved in, IDA PMID:22511790; IDA (part of cellular response to oxidative stress) PMID:22683601
- CNTFR (ciliary neurotrophic factor receptor): involved in, IMP PMID:19386761
- PLA2G3 (phospholipase A2 group III): involved in, IMP PMID:17868035
- CRLF1 (cytokine receptor like factor 1): involved in, IDA PMID:10966616; IBA; IEA
- VEGFB (vascular endothelial growth factor B): involved in, IDA PMID:18259607
- POU4F1 (POU class 4 homeobox 1): involved in, TAS PMID:17239249; ISS; IEA
- SOD2 (superoxide dismutase 2): involved in, IGI PMID:17251466
- MEF2C (myocyte enhancer factor 2C): involved in, ISS (occurs in CA1 field of hippocampus; part of response to ischemia); ISS
- TOX3 (TOX high mobility group box family member 3): involved in, IDA PMID:21172805
- CLCF1 (cardiotrophin like cytokine factor 1): involved in, IDA PMID:10966616; IDA PMID:11285233
- CCL2 (C-C motif chemokine ligand 2): involved in, IDA PMID:12753088
- MIR212 (microRNA 212): acts upstream of, IDA (occurs in neuron; has input GAPDH; occurs in neuron; has input CDK5; occurs in neuron) PMID:28089352
- PRKCI (protein kinase C iota): involved in, IDA PMID:10467349
- HTRA2 (HtrA serine peptidase 2): involved in, TAS PMID:18221368

Genes annotated directly: involved in, IEA (26):
- SNCA (synuclein alpha)
- PSEN1 (presenilin 1)
- GDF5 (growth differentiation factor 5)
- IL10 (interleukin 10)
- GCLC (glutamate-cysteine ligase catalytic subunit)
- CHL1 (cell adhesion molecule L1 like)
- NPPC (natriuretic peptide C)
- GCLM (glutamate-cysteine ligase modifier subunit)
- BTG2 (BTG anti-proliferation factor 2)
- KDR (kinase insert domain receptor)
- SLC1A1 (solute carrier family 1 member 1)
- ADORA2A (adenosine A2a receptor)
- JAK2 (Janus kinase 2)
- UCN (urocortin)
- MTNR1B (melatonin receptor 1B)
- RAD21 (RAD21 cohesin complex component)
- PLXND1 (plexin D1)
- SIGMAR1 (sigma receptor chaperone 1)
- EN1 (engrailed homeobox 1)
- FYN (FYN proto-oncogene, Src family tyrosine kinase)
- EN2 (engrailed homeobox 2)
- TERT (telomerase reverse transcriptase)
- ADNP (activity dependent neuroprotector homeobox)
- TMBIM4 (transmembrane BAX inhibitor motif containing 4)
- NRP1 (neuropilin 1)
- BOK (BCL2 family apoptosis regulator BOK)

Genes annotated directly: involved in, ISS (16):
ADAM8, CLN3, CPEB4, ERBB3, F2R, LIG4, MSH2, NTRK2, PPARGC1A, PTK2B, PTPRZ1, RASA1, SOD1, STAT3, TGFB3, TYRO3

Genes annotated directly: involved in, IBA (7):
BDNF, FAIM2, GRINA, NGF, NTF3, NTF4, TMBIM1

Genes annotated directly: involved in, ISS; IEA (13):
FOXB1, GPRASP3, ISL1, KDM2B, KIF14, MAG, MT3, NFATC4, NRBP2, NTRK1, PRKCG, SIX1, SIX4

Complexes and other annotated entities (1):
- hsa-miR-124-3p: involved in, IGI with APP (occurs in neuroblast (sensu Vertebrata)) PMID:29371969

Further genes annotated to more specific terms (17):
AKT1 ATF4 CTNNB1 CX3CL1 CX3CR1 FBXO7 FGF2 FZD1 HIF1A HYOU1 LCN2 MIR195 NONO PYCR1 VPS54 WNT1 ZPR1

Identifier: GO:0043524
Synonyms: down regulation of neuron apoptosis; down-regulation of neuron apoptosis; downregulation of neuron apoptosis; negative regulation of programmed cell death, neurons
Parent terms: is a negative regulation of apoptotic process; is a regulation of neuron apoptotic process
Regulates: negatively regulates neuron apoptotic process
Child terms with annotated genes: negative regulation of hippocampal neuron apoptotic process (3); negative regulation of oxidative stress-induced neuron intrinsic apoptotic signaling pathway (15); negative regulation of endoplasmic reticulum stress-induced neuron intrinsic apoptotic signaling pathway (2); negative regulation of motor neuron apoptotic process (3)
